Gene set: regulation of aldosterone biosynthetic process
Species: Homo sapiens
Database: Harmonizome dataset GO Biological Process Annotations 2023
Description: Any process that modulates the frequency, rate or extent of the chemical reactions and pathways resulting in the formation of aldosterone. (Gene Ontology, GO_0032347)
Link: http://amigo.geneontology.org/amigo/term/GO_0032347
Set type: biological process
Association: gene-biological process associations from curated gene annotations
Measurement: association by literature curation

Genes (7):
- BMP6 (bone morphogenetic protein 6)
- REST (RE1 silencing transcription factor)
- BMP5 (bone morphogenetic protein 5)
- BMP2 (bone morphogenetic protein 2)
- DKK3 (dickkopf Wnt signaling pathway inhibitor 3)
- CLCN2 (chloride voltage-gated channel 2)
- WNT4 (Wnt family member 4)
